Organism: Homo sapiens
Source: DISEASES (Jensen lab), knowledge channel; confidence from 1 to 5

Genes annotated directly (1):
- NOD2 (nucleotide binding oligomerization domain containing 2): confidence 5, MedlinePlus

Term: Blau syndrome
A syndrome characterized by familial granulomatous arthritis, uveitis and skin granulomas. It has material basis in heterozygous mutations in the NOD2 gene.
Identifier: DOID:0050678
Synonyms: ACUG; arthrocutaneouveal granulomatosis; BLAUS; familial granulomatosis, Blau type; Familial Juvenile Systemic Granulomatosis; Granulomatous inflammatory arthritis, dermatitis, and uveitis, familial
Parent terms: is a autosomal dominant disease; is a uveitis; is a synovitis; is a arthritis; is a Early-Onset Sarcoidosis
